GO term: NADP+ biosynthetic process
Species: Dictyostelium discoideum
Database: Gene Ontology annotations
Description: The chemical reactions and pathways resulting in the formation of nicotinamide adenine dinucleotide phosphate (NADP+) from NAD+. NADP+ is a coenzyme that interconverts with its reduced form, NADPH, in many redox and biosynthetic reactions.
Identifier: GO:0006741
Synonyms: NADP (oxidized) biosynthesis; NADP (oxidized) biosynthetic process; NADP (reduced) biosynthesis; NADP (reduced) biosynthetic process; NADP anabolism; NADP biosynthesis
Parent terms: is a purine nucleotide biosynthetic process; is a NADP+ metabolic process; is a nicotinamide nucleotide biosynthetic process; is a NAD+ metabolic process
Aspect: biological process
Evidence codes: IBA biological aspect of ancestor; IEA electronic annotation

Genes annotated directly (2):
- DDB_G0272224 (NAD+ kinase family protein): involved in, IEA; IBA
- DDB_G0292442 (NAD+ kinase family protein): involved in, IEA; IBA
